# DICER1 syndrome

Organism: Danio rerio
Source: Alliance of Genome Resources disease annotations
Evidence codes: IEA electronic annotation

A syndrome that is characterized by an increased risk of developing pleuropulmonary blastoma, multinodular goiter, ovarian Sertoli-Leydig cell tumors, and/or other types of tumors, and that has material basis in heterozygous mutation in the DICER1 gene on chromosome 14q32. Mutations of the gene encoding the endoribonuclease, Dicer, disrupts the biogenesis and processing of miRNAs with subsequent disruption in control of gene expression.

Associated genes (1):
- dicer1 (dicer 1, ribonuclease III): implicated via orthology, IEA based on DICER1 (Hsa)

Identifier: DOID:0081063
Synonyms: Pleuro-pulmonary blastoma familial tumor susceptibility; Pleuro-pulmonary blastoma familial tumor susceptibility syndrome; Pleuropulmonary blastoma familial tumor susceptibility syndrome; PPB familial tumor susceptibility syndrome
Parent terms: is a autosomal dominant disease; is a syndrome; is a pulmonary blastoma
